Organism: Homo sapiens
Source: Enrichr library Rare Diseases AutoRIF Gene Lists
Set type: genes associated with a disease
Resource: https://amp.pharm.mssm.edu/geneshot/

Genes (12):
- DMP1 (dentin matrix acidic phosphoprotein 1)
- FAM20A (FAM20A golgi associated secretory pathway pseudokinase)
- FAM20B (FAM20B glycosaminoglycan xylosylkinase)
- FAM20C (FAM20C golgi associated secretory pathway kinase)
- FGF23 (fibroblast growth factor 23)
- FGFR2 (fibroblast growth factor receptor 2)
- FURIN (furin, paired basic amino acid cleaving enzyme)
- HP (haptoglobin)
- MMP20 (matrix metallopeptidase 20)
- SCARF2 (scavenger receptor class F member 2)
- SLC37A2 (solute carrier family 37 member 2)
- SOX2 (SRY-box transcription factor 2)

Gene list: Raine syndrome
